GTF2B (general transcription factor IIB)
Homo sapiens, ChEA3 tissue library, endocrine glands

Content: genes co-expressed with the factor in samples of this tissue

Co-expressed genes (300):
RBM22, ARIH2OS, RP11-571F15.2, ZNF565, PCMT1, SLC25A5P8, H2BC19P, PDCD10, NLRP7, SLC25A5P2, FGFR1OP2, STK24P1, RP11-333A23.1, BRAP, TRAPPC6B, SDE2, DBIL5P, TMEM81, ANP32CP, MRPL30P1, AP000357.4, PPIAP31, AC092580.1, MOSPD1, SRFBP1,
TMEM31, TPMTP1, OR4A14P, RNF8, MAP1LC3B, HAUS6P1, GLULP4, TUBAP1, ACTBP1, MED21, GDI2P1, YOD1, RPS4XP1, DCK, SERPINB5, SRP72P1, GATA1, CNN2P6, VPS45, RP1-182O16.2, PHF5A, RP11-55K22.2, RP3-375P9.2, KATNBL1P6, RP11-309P22.1,
HNRNPCP9, CISD2, ZNF256, LAMTOR3, ALKBH1, CFAP20, KIAA1586, TBCC, HMGN1P18, C8orf89, RPL12P21, ZNF324, RRP15, GRAP2, EMSY, OR7E24, COPS3, COMMD5, PMS2P10, NFE2, GRAMD4P7, MRPL37, UFSP1, ADAT2, AKR1B10P2,
NOP56P1, ACTG1P21, PLEKHF2, SKAP2, DIABLO, SNRPEP2, GAPDHP31, TBPL1, IP6K1, MTCO1P19, RP11-546B8.3, GSKIP, RNF19A, CCNYL2, MFSD2B, ZNF491, CDC23, PAQR3, SHLD3, EIF4EP2, GZMM, CEMP1, NPL, RP11-315D16.2, NKPD1,
AMMECR1, AC005262.4, RP4-675G8.3, RP11-1084A12.1, ATP5MC2P3, MTND4P10, RSPH9, CAGE1, ZNRD2, DYNC1LI1, GRPEL2, HMGB1P31, TAC3, KDM3A, SUMO4, ZNF230, RAD18, IST1, RNF139, DUSP11, LA16C-60G3.6, RP11-466F5.6, TMEM200B, NPM1P19, SUMO1,
SRSF10, PSMC1P1, LTBP1, ODR4, PSMC4, GABARAPL2, BTF3P13, CEP95, DPM2, REG4, RNMT, HSPBAP1, CLDN15, RP11-402J6.3, CH17-264B6.4, RNF113A, IL6STP1, RP11-230C9.1, AL049758.2, FAM133CP, TRIM15, LL22NC03-80A10.6, RS1, H2BP6, RCC2P8,
TRIM60P14, PTGES3P3, RP11-61N20.3, SLC25A6P5, ATG4D, SNRPCP10, RP1-39G22.4, DYNLL1P1, RPL12P17, DASS-312M4.10, IPO8P1, WDR75, KCTD9, RP11-468E2.4, SLC8A2, LST1, CMAS, MAGEC1, CTC-518B2.8, RPLP0P7, RPL7P24, TYRP1, RP11-757G14.3, OR7C1, NDUFS5P5,
RPS3AP29, CA9, GPC2, ANGPT1, DHDH, POLR2K, HS6ST1P1, RP11-760D2.10, CDH8, RP4-730K3.3, CYMP, RP11-452G18.1, DIPK2A, PSMD6, SESN1, GAPDHP45, RPSAP40, TEC, OR4C4P, RP4-604A21.1, MED23, RPL12P35, SLX4IP, MXD1, KCTD9P4,
TIMM8A, HTRA2, RCE1, CHCHD4, SYT1, RP1-232L24.2, TUBB1, ERP44, SPCS2P4, MYO1A, RP11-78H18.2, ZFYVE1, ZNF79, SOX15, WASF1, KNOP1P5, MPRIPP1, RPL7AP65, DDIT3, EAF2, CBARP, GLA, RP11-64D22.1, RP11-586K12.13, CCDC174,
AE000660.4, RP11-364B6.2, CT47A12, MTND5P8, RPS2P2, PSMA2, ATOSB, RP5-1132H15.2, RP11-325E14.2, RP1-66C13.4, PNRC2, H2AC25, CGB2, TRIM23, GPR22, RPL19P11, RP11-807H22.5, USP15, BLOC1S2P1, ESX1, RP3-454G6.2, RP11-169K19.1, TCF24, CH17-262O2.1, KTI12,
SMNDC1, CAPZA2, CHIC2, HNRNPA1P41, HIGD1A, HRH1, PHAF1, AC005086.1, CWC22, DNAJC19P9, SNRPCP9, SMYD5, RHCE, FAR2P4, RP11-1082L8.1, GPHA2, CASP3, RP11-1042B17.1, NUDT1, OR7D1P, GAST, KHDC1P1, SLC25A6P2, LINC03040, MORF4L2P1,
NPIPB6, HIGD1AP16, YTHDF2, DUXA, PTRH2, RNF11, SPINT4, ALOX12, RP11-366M4.11, BZW1P2, MTND2P24, PNP, ATG14, IBA57, CR1L, AC018463.5, RHAG, RP1-102E24.1, OR52P1, SRP54, DUSP12, UBE2A, ZNF207, ERI2, BPGM
